muscle cell of ventral oblique muscle 4
Drosophila melanogaster, FlyBase phenotype annotations (phenotypic class, or the anatomical structure affected)

Any muscle cell (FBbt:00005074) that is part of some ventral oblique muscle 4 (FBbt:00058447).

Identifier: FBbt:00000620
Synonyms: muscle cell of A1-7 ventral oblique muscle 4; muscle cell of abdominal ventral oblique muscle 4; muscle cell of muscle 15; muscle cell of muscle 15 - ventral external oblique; muscle cell of ventral external oblique 4; veo4 cell
Parent terms: is a intersegmental muscle cell; is a A1-7 ventral oblique muscle cell; part of ventral oblique muscle 4
Child terms with annotated genes: muscle cell of abdominal 1 ventral oblique muscle 4 (1); muscle cell of abdominal 2 ventral oblique muscle 4 (2); muscle cell of abdominal 3 ventral oblique muscle 4 (2); muscle cell of abdominal 4 ventral oblique muscle 4 (2); muscle cell of abdominal 5 ventral oblique muscle 4 (2); muscle cell of abdominal 6 ventral oblique muscle 4 (2); muscle cell of abdominal 7 ventral oblique muscle 4 (2)

Genes whose perturbation gives this phenotype (4):
- Poxm (Pox meso): Poxm<R361> PMID:17942482
- pyr (pyramus): pyr<18> PMID:19515694
- sd (scalloped): sd<9> PMID:18987343
- ths (thisbe): ths<759> PMID:19515694

Further genes annotated to more specific terms (2):
shakB, LanA
